# retromer, cargo-selective complex

Organism: Xenopus laevis
Source: Gene Ontology annotations
Aspect: cellular component
Evidence codes: IEA electronic annotation

The trimeric subcomplex of the retromer, believed to be closely associated with the membrane. This trimeric complex is responsible for recognizing and binding to cargo molecules. The complex comprises three Vps proteins in both yeast and mammalian cells: Vps35p, Vps29p, and Vps26p in yeast, and VPS35, VPS29 and VPS26A or VPS26B in mammals.

Genes annotated directly (2):
- vps35.S (VPS35 retromer complex component S homeolog): part of, IEA
- vps35.L (VPS35 retromer complex component L homeolog): part of, IEA

Identifier: GO:0030906
Synonyms: cargo-selective retromer subcomplex; retromer complex, inner shell; retromer CSC; retromer, cargo recognition complex; retromer, CRC
Parent terms: is a membrane protein complex; part of retromer complex
